Cell type: memory B cell, bone marrow
Species: Homo sapiens
Database: Human Reference Atlas ASCT+B tables
Located in: Bone marrow
Organ: bone marrow
References: https://doi.org/10.1002/jcla.20001

Gene markers (7):
- CD19 (CD19 molecule)
- CD27 (CD27 molecule)
- SELL (selectin L)
- CD82 (CD82 molecule)
- MS4A1 (membrane spanning 4-domains A1)
- IGHA1 (immunoglobulin heavy constant alpha 1)
- IGHG1 (immunoglobulin heavy constant gamma 1 (G1m marker))

Protein markers (8):
CD10-, CD19+, CD20+, CD21+, CD24+/lo, CD27-, CD38+/lo, IgD+
